Set: LU65_LUNG
Species: Homo sapiens
Database: Harmonizome dataset CCLE Cell Line Proteomics
Description: Giant Cell Carcinoma of the Lung cell line (Cancer Cell Line Encyclopedia)
Link: https://depmap.org/portal/cell_line/LU65_LUNG
Set type: cell line
Association: gene-cell line associations by differential expression of genes across cell lines
Measurement: protein expression by mass spectrometry

Genes (339):
TFPT, GCK, DST, RBM18, SPRED1, SLC43A2, ATRN, EDIL3, TTC9, SALL1, NCOA3, DCHS2, BORCS5, TMEM263, CCDC175, SHROOM1, GLTP, SLIT1, COPS7A, F2, ALDOC, KRT9, UCK1, TEAD1, RRP36,
CTNND2, TM9SF4, RPS10, ZBED1, COPRS, SH3PXD2A, ATP5PF, CASP1, OGFOD2, MFSD1, ARL15, MSL2, ZBTB9, BRD3, DOLPP1, PSG1, YWHAZ, TRPM4, GULP1, EEF1AKMT2, CLCN5, PLA2G15, GLS, CDK5RAP1, PCIF1,
BCKDHA, SMARCE1, SP6, INTS14, NFATC2IP, DDX3X, PAGR1, CDCA3, FAM162A, STX17, PPT1, PIP5K1C, UQCC2, RNH1, MRPS17, GTF3C1, CBLB, HSPA12A, SNX33, SORBS3, FAM3A, CDKN2AIP, NEFL, SCN11A, THBS3,
L1CAM, CEP350, WDR62, CNNM4, MTREX, SDC4, SORL1, FOXP4, COL3A1, FIS1, HYCC1, SCPEP1, DENND2B, RPAIN, EPS8L3, PSD3, CDH3, CAMK2D, CLCN3, SH3GL1, TIMM8A, CCSER2, RUVBL2, MRPL11, EPN2,
BKGD, RTN1, WAC, G3BP1, HSPA2, MICAL1, SSU72, L3MBTL3, SBDS, NELL2, PPP1R1B, EIF4A2, MRPS5, IPO9, PCYOX1L, ARL8B, C5orf22, MACROD1, SRRM1, ZNF592, ECM1, AIFM1, TAF5, ST3GAL4, ATP2C1,
PNKD, RPS28, NDUFB2, SLC7A6OS, MRPS28, SUDS3, KANK4, SIN3B, SPINDOC, FAM50B, BCORL1, ATP7A, WARS1, ALG8, PAK4, HMGB1, TRIM14, GGT7, KRT18, COMMD2, KHK, RASA2, EIF4G1, STBD1, TMEM70,
LMTK2, REXO4, OAS1, LIMCH1, DLD, PTTG1, MYO1D, USP28, ZNF106, PPCDC, TSPAN8, PRKCB, CLDN7, BSDC1, PLS3, SLC9D1, ELF1, THOC3, UPF3A, TXNDC15, GGH, COPB2, APOC3, GRN, TBL1XR1,
EPRS1, ELF3, NARS1, EEF1D, MLF2, UGT1A6, BAG4, ACAA2, TIMP1, H2BC11, GSDME, KCTD5, SECISBP2, BRK1, RPL18A, CRYZL1, RCN2, RPL22, CFL1, ABCC2, SF3B6, NDUFAF5, PSIP1, SMG8, TXNRD1,
NSUN4, FIGNL1, DYNLT1, SYBU, TGFB1I1, TRIM3, TPX2, IDH3A, RUSF1, CRYZ, DNAJB1, BIN1, SP140, DLG3, AGK, TACC1, UCHL1, SEC61B, PHKA1, WBP4, SPECC1, ANAPC11, UFM1, RARS1, KTN1,
MAPRE1, RAB5C, BORCS6, KRT75, SPAG7, FAM120C, GAPDHS, PGAM1, PRCC, KIAA0930, TLE4, HSP90B2P, EXTL3, NPC2, IFT54, RCC1L, STK4, LZTS1, ZFYVE21, ACO1, WDR83, DCAF6, PIK3R2, NDUFV2, PNPLA2,
TLK2, PPP1R12B, FABP5, DNAH5, NUDT1, ZC3H11A, DAG1, IL6ST, SNRPA, SH3D19, PPIL2, B2M, TBCB, HSP90B1, MSANTD2, CDS2, ATP2A2, PRKAR1B, PON2, STK11IP, SGCD, MTRF1, NEK9, GLMP, MLLT3,
FBXO11, GPATCH4, PNPLA8, CORO1C, DDX12P, ATP5PO, SRC, SUPT4H1, EXOSC2, RAB29, POLR2G, RSRC2, SHANK2, GFUS, CXorf38, COMMD7, MSRB2, EIF3C, TMT1A, NAT14, LGALS1, MPHOSPH10, CPNE5, EXOSC6, CLCN7,
LANCL1, SCEL, SP4, CHPF2, MGMT, RPS27A, NFATC3, SLC38A10, TRIP4, CDH17, PTRH2, ANKRD26, CCS, TSC22D1, MRPL47, SLC25A5, BRMS1, SAP30BP, PSMG4, HUWE1, MAP2K6, ARL3, GGA2, INO80E, ADAM17,
WDR44, CAPRIN1, GRSF1, FAM76A, NFRKB, PAK1, PKN2, SLC44A2, PLXNA2, CAPZA1, BHLHE41, SLC6A9, CEBPB, FNTB
